Organism: Macaca mulatta
Source: Gene Ontology annotations
Aspect: molecular function
Evidence codes: IBA biological aspect of ancestor; IEA electronic annotation; ISS sequence or structural similarity

Genes annotated directly (4):
- ALB (albumin): enables, IEA; ISS
- THNSL2 (threonine synthase like 2): enables, IBA; IEA
- PSAT1 (phosphoserine aminotransferase 1): enables, IBA
- SHMT1 (serine hydroxymethyltransferase 1): enables, IBA; IEA

Genes annotated directly: enables, IEA (45):
GAD1, PYGM, ACCS, GAD2, KYAT3, SPTLC1, GADL1, PYGL, GOT1L1, GCAT, NFS1, PNPO, KYAT1, MTARC2, PYGB, DDC, PHYKPL, ALAS2, HDC, SPTLC3, GOT2, SGPL1, ACCSL, PDXK, OAT,
ETNPPL, AGXT, GPT2, ALAS1, SDSL, LOC717142, AGXT2, PDXDC1, MOCOS, ERLIN2, KYNU, SDS, CSAD, GOT1, AADAT, MTARC1, EXT2, TAT, GPT, SPTLC2

Genes annotated directly: enables, IEA; IBA (4):
ABAT CTH SHMT2 SRR

GO term: pyridoxal phosphate binding
Binding to pyridoxal 5' phosphate, 3-hydroxy-5-(hydroxymethyl)-2-methyl4-pyridine carboxaldehyde 5' phosphate, the biologically active form of vitamin B6.
Identifier: GO:0030170
Parent terms: is a anion binding; is a vitamin B6 binding
